microRNA set: specification of animal organ identity (GO:0010092)
Species: Mus musculus
Database: miEAA, GO Annotations indirect mature

microRNAs (3):
mmu-miR-26a-5p, mmu-miR-448-5p, mmu-miR-181a-5p
